# tRNA-specific adenosine deaminase activity (GO:0008251)

Organism: Mus musculus
Source: miEAA, GO Annotations indirect mature

microRNAs (50):
- mmu-miR-105
- mmu-miR-124-3p
- mmu-miR-129-1-3p
- mmu-miR-129-2-3p
- mmu-miR-149-5p
- mmu-miR-150-5p
- mmu-miR-1896
- mmu-miR-1950
- mmu-miR-1971
- mmu-miR-1981-5p
- mmu-miR-1a-3p
- mmu-miR-206-3p
- mmu-miR-216a-5p
- mmu-miR-216b-5p
- mmu-miR-291a-3p
- mmu-miR-294-3p
- mmu-miR-295-3p
- mmu-miR-298-5p
- mmu-miR-301b-3p
- mmu-miR-302a-3p
- mmu-miR-302b-3p
- mmu-miR-302d-3p
- mmu-miR-3064-5p
- mmu-miR-3083-5p
- mmu-miR-3085-3p
- mmu-miR-30e-5p
- mmu-miR-3110-5p
- mmu-miR-345-3p
- mmu-miR-3473b
- mmu-miR-3473c
- mmu-miR-34b-5p
- mmu-miR-362-5p
- mmu-miR-466d-5p
- mmu-miR-466f-3p
- mmu-miR-466i-5p
- mmu-miR-466k
- mmu-miR-466l-5p
- mmu-miR-466q
- mmu-miR-467f
- mmu-miR-495-3p
- mmu-miR-5125
- mmu-miR-5127
- mmu-miR-669c-3p
- mmu-miR-672-3p
- mmu-miR-709
- mmu-miR-7212-3p
- mmu-miR-8118
- mmu-miR-883a-3p
- mmu-miR-883a-5p
- mmu-miR-883b-3p
